Organism: Saccharomyces cerevisiae S288C
Source: Saccharomyces Genome Database phenotype annotations

Genes whose perturbation gives this phenotype (3):
- ELO3 (fatty acid elongase ELO3): null, classical genetics, null mutant does not produce IPC-C PMID:28745545
- SCS7 (fatty acid alpha-hydroxylase): null, classical genetics, disappearance of IPC-C in the null mutant PMID:32612142
- SUR2 (sphingosine hydroxylase): null, classical genetics, disappearance of IPC-C in the null mutant PMID:32612142

Phenotype: chemical compound accumulation: absent (Ins-1-P-Cer-C)
Parent terms: is a chemical compound accumulation: absent
